G10486CT
Homo sapiens, Harmonizome dataset GlyGen Glycosylated Proteins

Link: https://glygen.org/glycan/G10486CT
Set type: glycan
Association: protein-ligand (chemical) associations curated from protein association studies
Measurement: association by literature curation

Genes (45):
A2M, ACE2, ACP3, ADAMTSL2, AFM, AGT, AHSG, AMBP, APOB, APOD, APOH, ATRN, AZGP1, BMPR2, C4B, C8A, CFI, CP, CPB2, F11, F2, F3, FN1, GPLD1, HJURP,
HP, HPX, IGHA1, IGHG1, IGHG3, IGHG4, IGHM, IL18BP, KNG1, LTBP1, NCAM1, NRG1, ORM2, PVR, SERPINA1, SERPINA7, SERPING1, SPARC, VASN, VTN
